# positive regulation of astrocyte chemotaxis

Organism: Canis lupus familiaris
Source: Gene Ontology annotations
Aspect: biological process
Evidence codes: IEA electronic annotation

Any process that activates or increases the frequency, rate or extent of astrocyte chemotaxis.

Genes annotated directly (1):
- CCR2 (C-C motif chemokine receptor 2): involved in, IEA

Identifier: GO:2000464
Parent terms: is a positive regulation of chemotaxis; is a positive regulation of glial cell migration; is a regulation of astrocyte chemotaxis
Regulates: positively regulates astrocyte chemotaxis
